PMC2624576__F1
Homo sapiens, Harmonizome dataset PFOCR Pathway Figure Associations 2024

Alternative splicing in the NFKB signaling pathway (Pathway Figure Optical Character Recognition, )

Study: PMC2624576
Link: https://pfocr.wikipathways.org/figures/PMC2624576__F1.html
Set type: pathway
Association: protein-pathway associations extracted from figures in published literature
Measurement: association by literature curation

Genes (12):
- CYLD (CYLD lysine 63 deubiquitinase)
- TAB1 (TGF-beta activated kinase 1 (MAP3K7) binding protein 1)
- TRAF2 (TNF receptor associated factor 2)
- IRAK1 (interleukin 1 receptor associated kinase 1)
- TNF (tumor necrosis factor)
- TAB2 (TGF-beta activated kinase 1 (MAP3K7) binding protein 2)
- TRADD (TNFRSF1A associated via death domain)
- TRAF6 (TNF receptor associated factor 6)
- IRAK2 (interleukin 1 receptor associated kinase 2)
- IRAK4 (interleukin 1 receptor associated kinase 4)
- TIRAP (TIR domain containing adaptor protein)
- MYD88 (MYD88 innate immune signal transduction adaptor)
